hspa2
Homo sapiens, Harmonizome dataset GeneRIF Biological Term Annotations

heat shock 70kDa protein 2.  (NCBI Entrez Gene Database, 3306)

Set type: biological term
Association: gene-biological term associations from literature-supported statements describing functions of genes
Measurement: association by literature curation

Genes (8):
ARSA, GDF15, HSPA2, PARP1, SFTPA2, SPAM1, TMEFF2, VIM
